# catalytic activity, acting on a protein

Organism: Rattus norvegicus
Source: Gene Ontology annotations
Aspect: molecular function
Further genes annotated only to more specific terms: 2423
Evidence codes: IEA electronic annotation

Catalytic activity that acts to modify a protein.

Genes annotated directly: enables, IEA (7):
Trim28 Fn3krp Desi1 Jmjd4 Ttll12 Usp24 Fn3k

Identifier: GO:0140096
Parent terms: is a catalytic activity
Child terms with annotated genes: peptidyltransferase activity (2); peptidyl-prolyl cis-trans isomerase activity (40); protein disulfide isomerase activity (18); protein-glutamine gamma-glutamyltransferase activity (10); ADP-ribosylarginine-[protein] hydrolase activity (2); arginyl-tRNA--protein transferase activity (1); biotin--[biotin carboxyl-carrier protein] ligase activity (1); dihydrolipoyllysine-residue succinyltransferase activity (1); dolichyl-phosphate-mannose-protein mannosyltransferase activity (7); holocytochrome-c synthase activity (1); peptidylamidoglycolate lyase activity (1); polypeptide N-acetylgalactosaminyltransferase activity (18); protein kinase activity (660); protein-lysine 6-oxidase activity (5); phosphoprotein phosphatase activity (171); dihydrolipoyllysine-residue acetyltransferase activity (2); tubulin-tyrosine ligase activity (1); peptide-methionine (S)-S-oxide reductase activity (2); peptidase activity (644); protein methyltransferase activity (100); protein prenyltransferase activity (6); palmitoyl-(protein) hydrolase activity (14); procollagen-lysine 5-dioxygenase activity (3); protein-tyrosine sulfotransferase activity (2); microtubule severing ATPase activity (7); ubiquitin-like modifier activating enzyme activity (13); protein-disulfide reductase activity (35); glutaminyl-peptide cyclotransferase activity (2); peptidyl-lysine N6-myristoyltransferase activity (2); deoxyhypusine monooxygenase activity (1); protein-cysteine S-acyltransferase activity (28); protein-phosphatidylethanolamide deconjugating activity (4); ubiquitin-like protein transferase activity (453); protein xylosyltransferase activity (2); peptidyl-proline dioxygenase activity (13); protein lysine deacetylase activity (23); peptide-methionine (R)-S-oxide reductase activity (4); lipoyl(octanoyl) transferase activity (1); procollagen glucosyltransferase activity (1); peptidyl-cysteine S-nitrosylase activity (8); protein-malonyllysine demalonylase activity (1); peptidyl-histidine dioxygenase activity (3); [protein]-asparagine 3-dioxygenase activity (1); protein deglycase activity (2); protein adenylylhydrolase activity (1); peptide-O-fucosyltransferase activity (4); protein-glucosylgalactosylhydroxylysine glucosidase activity (1); procollagen galactosyltransferase activity (3); protein-glutamine glutaminase activity (2); protein methylesterase activity (1); microtubule plus end polymerase activity (1); peptidyl-aspartic acid 3-dioxygenase activity (2); protein-glycine ligase activity (3); protein-glutamic acid ligase activity (10); protein-N-terminal glutamine amidohydrolase activity (1); peptidyl-lysine 5-dioxygenase activity (1); protein O-acetylglucosaminyltransferase activity (3); protein-ribulosamine 3-kinase activity (2); protein-fructosamine 3-kinase activity (1); [protein]-3-O-(N-acetyl-D-glucosaminyl)-L-serine/L-threonine O-N-acetyl-alpha-D-glucosaminase activity (1)
